Organism: Xenopus tropicalis
Source: Gene Ontology annotations
Aspect: biological process
Evidence codes: IBA biological aspect of ancestor; ISS sequence or structural similarity

Genes annotated directly (1):
- rps21 (ribosomal protein S21): acts upstream of or within, ISS | involved in, IBA

Genes annotated directly: involved in, IBA (29):
- drg1 (developmentally regulated GTP binding protein 1)
- drg2 (developmentally regulated GTP binding protein 2)
- ftsj1 (FtsJ RNA methyltransferase homolog 1)
- rpl15 (ribosomal protein L15)
- rpl17 (ribosomal protein L17)
- rpl18 (ribosomal protein L18)
- rpl18a (ribosomal protein L18a)
- rpl22 (ribosomal protein L22)
- rpl22l1 (ribosomal protein L22 like 1)
- rpl24 (ribosomal protein L24)
- rpl26l1 (ribosomal protein L26 like 1)
- rpl29 (ribosomal protein L29)
- rpl31 (ribosomal protein L31)
- rpl35a (ribosomal protein L35a)
- rpl36 (ribosomal protein L36)
- rpl36a (ribosomal protein L36a)
- rpl38 (ribosomal protein L38)
- rpl6 (ribosomal protein L6)
- rpl8 (ribosomal protein L8)
- rpl9 (ribosomal protein L9)
- rplp0 (ribosomal protein, large, P0)
- rplp1 (ribosomal protein, large, P1)
- rps24 (ribosomal protein S24)
- rps29 (ribosomal protein S29)
- rps8 (ribosomal protein S8)
- rpsa (ribosomal protein SA)
- rwdd1 (RWD domain containing 1)
- sars1 (seryl-tRNA synthetase 1)
- zc3h15 (zinc finger CCCH-type containing 15)

Further genes annotated to more specific terms (36):
- denr (density-regulated protein)
- eif2b3
- eif2b4
- eif2d
- eif2s2
- eif2s3
- eif3a
- eif3b
- eif3c
- eif3d
- eif3e
- eif3f
- eif3g
- eif3h
- eif3i
- eif3j
- eif3k
- eif3l
- eif3m
- eif5
- etf1
- hbs1l (HBS1 like translational GTPase)
- klhdc10 (kelch domain containing 10)
- ltn1 (listerin E3 ubiquitin protein ligase 1)
- mcts1 (malignant T-cell amplified sequence 1)
- nemf (nuclear export mediator factor)
- pelo (pelota homolog)
- rack1 (receptor for activated C kinase 1)
- rnf25 (ring finger protein 25)
- rplp2 (ribosomal protein lateral stalk subunit P2)
- rplp2l (60s acidic ribosomal protein p2 like)
- saysd1 (SAYSVFN motif domain containing 1)
- skic8 (SKI8 subunit of superkiller complex)
- trip4 (thyroid hormone receptor interactor 4)
- usp10 (ubiquitin specific peptidase 10)
- znf598 (zinc finger protein 598)

GO term: cytoplasmic translation
The chemical reactions and pathways resulting in the formation of a protein in the cytoplasm. This is a ribosome-mediated process in which the information in messenger RNA (mRNA) is used to specify the sequence of amino acids in the protein.
Identifier: GO:0002181
Parent terms: is a translation
Child terms with annotated genes: cytoplasmic translational elongation (14); cytoplasmic translational initiation (21); cytoplasmic translational termination (1)
